Compound: Oxamflatin
Species: Homo sapiens
Database: Probes & Drugs

Targets (11):
- HDAC1 (histone deacetylase 1): biochemical pActivity 7.94
- HDAC10 (histone deacetylase 10): biochemical pActivity 7.8; cellular pActivity 6.16
- HDAC11 (histone deacetylase 11): biochemical pActivity 7.8; cellular pActivity 6.16
- HDAC2 (histone deacetylase 2): biochemical pActivity 7.8; cellular pActivity 6.16
- HDAC3 (histone deacetylase 3): biochemical pActivity 8.57
- HDAC4 (histone deacetylase 4): biochemical pActivity 5.69
- HDAC5 (histone deacetylase 5): biochemical pActivity 7.8; cellular pActivity 6.16
- HDAC6 (histone deacetylase 6): biochemical pActivity 6.87
- HDAC7 (histone deacetylase 7): biochemical pActivity 7.8; cellular pActivity 6.16
- HDAC8 (histone deacetylase 8): biochemical pActivity 7.8; cellular pActivity 6.16
- HDAC9 (histone deacetylase 9): biochemical pActivity 7.8; cellular pActivity 6.16
